Organism: Danio rerio
Source: Gene Ontology annotations
Aspect: biological process
Evidence codes: IBA biological aspect of ancestor; IEA electronic annotation; IGI genetic interaction; IMP mutant phenotype

Genes annotated directly (11):
- prkcaa (protein kinase C, alpha, a): acts upstream of or within, IMP PMID:21951302
- f2: acts upstream of or within, IMP PMID:14757435; IMP PMID:20002541; IMP PMID:32132579 | involved in, IEA
- vkorc1 (vitamin K epoxide reductase complex, subunit 1): involved in, IBA
- gp1ba (glycoprotein Ib platelet subunit alpha): acts upstream of or within, IMP PMID:35802508
- g6fl (g6f-like): acts upstream of or within, IMP PMID:23285115
- f8: acts upstream of or within, IGI with ZFIN:ZDB-MRPHLNO-090630-10, ZFIN:ZDB-MRPHLNO-090630-11 PMID:19109564; IMP PMID:38874909
- prkcbb (protein kinase C, beta b): acts upstream of or within, IMP PMID:21951302
- f7l: involved in, IEA; IBA
- fga (fibrinogen alpha chain): acts upstream of or within, IGI with ZFIN:ZDB-GENO-200528-10 PMID:30663848 | involved in, IEA
- nfe2 (nuclear factor, erythroid 2): acts upstream of or within, IGI with ZFIN:ZDB-GENO-200528-10 PMID:30663848
- mylka (myosin, light chain kinase a): acts upstream of or within, IMP PMID:20002541

Genes annotated directly: involved in, IEA (31):
- si:dkey-163m14.6 (si:dkey-163m14.6)
- angptl2b (angiopoietin like 2b)
- f10
- f9bl
- serpind1 (serpin peptidase inhibitor, clade D (heparin cofactor), member 1)
- si:ch211-203k16.3 (si:ch211-203k16.3)
- mfap4.5 (microfibril associated protein 4, tandem duplicate 5)
- angptl1b (angiopoietin like 1b)
- tfpia (tissue factor pathway inhibitor a)
- f7i
- si:dkey-163m14.2 (si:dkey-163m14.2)
- f2rl2
- habp2 (hyaluronan binding protein 2)
- plg (plasminogen)
- f2rl1.1 (F2R like trypsin receptor 1, tandem duplicate 1)
- serpina10b (serpin peptidase inhibitor, clade A (alpha-1 antiproteinase, antitrypsin), member 10b)
- angptl3 (angiopoietin like 3)
- prozb (protein Z, vitamin K-dependent plasma glycoprotein b)
- mfap4.13 (microfibril associated protein 4, tandem duplicate 13)
- procb
- f2rl1.2 (F2R like trypsin receptor 1, tandem duplicate 2)
- si:ch211-157b11.8 (si:ch211-157b11.8)
- mfap4.4 (microfibril associated protein 4, tandem duplicate 4)
- proza (protein Z, vitamin K-dependent plasma glycoprotein a)
- fgl1 (fibrinogen like 1)
- f2r2.2
- f3b
- mfap4.3 (microfibril associated protein 4, tandem duplicate 3)
- f2r2.1
- angptl4 (angiopoietin like 4)
- fgl1b (fibrinogen like 1B)

Further genes annotated to more specific terms (14):
p2ry1, fermt3a, dcbld2, sel1l, esama, adra2db, fermt3b, adra2c, lrrc32, hpn, f13a1a.1, f13a1a.2, si:ch211-132p1.2, si:ch73-40a2.1

GO term: blood coagulation
The sequential process in which the multiple coagulation factors of the blood interact, ultimately resulting in the formation of an insoluble fibrin clot; it may be divided into three stages: stage 1, the formation of intrinsic and extrinsic prothrombin converting principle; stage 2, the formation of thrombin; stage 3, the formation of stable fibrin polymers.
Identifier: GO:0007596
Synonyms: blood clotting
Parent terms: is a hemostasis; is a coagulation; part of wound healing
Child terms with annotated genes: platelet activation (13); blood coagulation, fibrin clot formation (4)
